myeloid lineage restricted progenitor cell
Danio rerio, ZFIN single-gene phenotypes, by affected structure or process

A progenitor cell restricted to the myeloid lineage.

Identifier: ZFA:0009356
Synonyms: myeloid progenitor cells
Parent terms: is a hematopoietic cell
Child terms with annotated genes: erythroid progenitor cell (20); thromboblast (3); neutrophil progenitor cell (3); myeloblast (1)
Aspect: zebrafish anatomy

Genes whose perturbation gives this phenotype (10):
- adtrp1 (androgen dependent TFPI regulating protein 1): (decreased amount) WT + MO1-adtrp1 ZDB-PUB-170908-11
- cebpa (CCAAT enhancer binding protein alpha): (mitotic S phase arrested) cebpa<hkz7/hkz7> ZDB-PUB-161025-44; (myeloid leukocyte migration decreased occurrence) cebpa<hkz7/hkz7> ZDB-PUB-161025-44; (accumulation rostral blood island) cebpa<hkz7/hkz7> ZDB-PUB-161025-44; 2 more
- cftr (CF transmembrane conductance regulator): (decreased amount) cftr<scu102/+> ZDB-PUB-180223-25; (decreased amount) AB + MO2-cftr ZDB-PUB-180223-25
- dnaaf19 (dynein axonemal assembly factor 19): (decreased amount) dnaaf19<tn222a/tn222a>; gl21Tg ZDB-PUB-210525-14
- fbxo5 (F-box protein 5): (increased size) fbxo5<hi2648Tg/hi2648Tg>; zdf11Tg ZDB-PUB-090828-20; (decreased amount) fbxo5<hi2648Tg/hi2648Tg> ZDB-PUB-090828-20
- gfi1aa (growth factor independent 1A transcription repressor a): (increased amount) la781Tg + MO1-gfi1aa ZDB-PUB-120927-6
- nfil3 (nuclear factor, interleukin 3 regulated): (decreased amount) zdf11Tg + MO1-nfil3 ZDB-PUB-120510-5
- ptenb (phosphatase and tensin homolog B): (mislocalised) zdf11Tg + MO1-ptenb ZDB-PUB-100408-31
- spag6 (sperm associated antigen 6): (decreased amount) spag6<ci1013/ci1013>; gl21Tg ZDB-PUB-210525-14
- tet2 (tet methylcytosine dioxygenase 2): (decreased amount) tet2<hsi12/hsi12> ZDB-PUB-211001-3; (decreased distribution) tet2<hsi12/hsi12> ZDB-PUB-211001-3

Further genes annotated to more specific terms (23):
- atf3 (activating transcription factor 3)
- chrac1 (chromatin accessibility complex subunit 1)
- cicb (capicua transcriptional repressor b)
- clpxa (caseinolytic mitochondrial matrix peptidase chaperone subunit Xa)
- ddx41 (DEAD-box helicase 41)
- dock4a (dedicator of cytokinesis 4a)
- dre-mir-451a (microRNA 451a)
- gp9 (glycoprotein IX platelet)
- ltv1 (LTV1 ribosome biogenesis factor)
- mfap4.2 (microfibril associated protein 4, tandem duplicate 2)
- mpl (MPL proto-oncogene, thrombopoietin receptor)
- myb (MYB proto-oncogene, transcription factor)
- osm (oncostatin M)
- rab5c (RAB5C, member RAS oncogene family)
- rpl5a (ribosomal protein L5a)
- runx1 (RUNX family transcription factor 1)
- sf3b1 (splicing factor 3b, subunit 1)
- slc43a1a (solute carrier family 43 member 1a)
- smarca1 (SNF2 related chromatin remodeling ATPase 1)
- spi1b (Spi-1 proto-oncogene b)
- spi2 (Spi-2 proto-oncogene)
- thpo (thrombopoietin)
- tmprss6 (transmembrane serine protease 6)
